Organism: Homo sapiens
Source: Enrichr library ENCODE TF ChIP-seq 2015
Set type: target genes near binding peaks of a transcription factor in ChIP experiments
Resource: http://genome.ucsc.edu/ENCODE/downloads.html

Genes (2000):
MRPS11, SRSF2, EIF1B, DARS1, SPIN3, DERL3, POP4, FOSL1, SSU72, SLC25A37, SMIM26, SUPT5H, SMIM8, STAG3, DGAT1, MLXIP, FSIP1, DLD, CYP51A1, TOX4, SLC37A4, RPLP0, LOC100507466, ERMARD, THEM6,
SKIC3, FTL, ABI1, MRPS2, NUP98, ADAM9, TMEM208, SPNS1, AKAP10, ZNF548, C6orf89, PRKCE, ERICH6, SNAPC3, USP9X, CCDC85C, YIPF3, ELOF1, RPRD1B, EIF3E, EMG1, WDR81, MRPL34, RPS27, SELENOW,
FYTTD1, PCBP1-AS1, CLSTN3, TRIM61, GGPS1, ZNF286B, MAD2L1, ETFDH, MARCHF7, CMAHP, DENR, VPS4A, EPN1, STAM2, ATG7, CRYZL1, ARHGAP45, STYK1, HNRNPA0, B4GALT7, COPE, RPS14, HDDC3, NSUN7, DHX30,
FASTKD5, USP37, MRTFB, COPZ1, CAHM, TIMM10, FANCI, DDX51, SAP18, ZBTB20, SPG21, CNNM3, MIR4687, ZDHHC3, CEP63, LBH, BLOC1S5-TXNDC5, TRMT5, NBR1, NARS2, TEX9, PEX10, RAB11FIP1, COX11, C18ORF21,
CWF19L1, KCTD5, LOC152217, ERMP1, SMDT1, SF3B6, RBM14, GBA1, ECHDC1, MYO9A, NUDT18, TIMM17A, TRMT44, MRNIP, ASAH1, FAM32A, LOC729852, TSPYL5, HSBP1, SSBP1, OGFOD3, PAFAH1B3, MTFR1L, MTMR9, SECISBP2,
KLF5, TAF5, CDK5RAP1, CYCS, NOP56, HDAC10, TAF12, HSPA14, NDUFB2, PARP16, MIR4522, CSNK1D, LIN37, CENPO, IPO11, FDX2, SRSF10, DNTTIP1, H4C8, DELE1, MRPL21, LOC100506713, RANBP6, DDX19A, GALK2,
NEU3, C12orf60, DDX60, LOC728723, H2AC12, TOR1A, TARDBP, WASHC2A, AIRIM, HACE1, CELF1, TMEM14A, CLTC, PCBD2, TMEM86A, DDA1, PDCD11, R3HCC1, MDP1, NAA16, MIR574, MTERF3, MYCBPAP, JMJD6, NDUFV3,
DHX36, ZSCAN32, KAT8, NKAPP1, H2BC8, METTL25, DDX55, UIMC1, GET4, DXO, TFG, WDR24, RNMT, HMOX2, SGMS1, DNMT1, ATOH7, FANCD2, NRG2, C4orf46, NUP210, NADK, MYO19, GAA, UHRF2,
SEC13, CENPE, ZNF708, MIS18BP1, FLJ33065, CENPL, LINC01530, DIPK2A, SLU7, PACC1, GPR137, ZDHHC7, MIB2, SRSF11, CTSO, MRI1, LILRB1, TUBG2, RTN4, FYCO1, CNP, PSMD11, SEC61G, CEP85, USP39,
MYLIP, DDX24, CYC1, CTNNB1, UBE2G2, BNIP2, DDX23, BLOC1S5, TSLIG3B, FAM50B, RSPH3, ODAD3, RAB33B, SNX11, SRRT, IPO4, ANAPC4, SF3A3, TMEM18, TRAPPC2B, FAM227B, ZC3H11A, RBM7, ZNF410, ANKRD17,
INTS10, MARCHF5, LOC339290, IFI30, SMIM13, SPCS1, ZC3HAV1L, RPL11, PYGO2, MRPS23, ATP5F1B, KBTBD6, MAP2K5, CKLF, PRADC1, KDM5C, BORCS5, FUNDC1, TP53TG1, TLE3, LOC400958, DHX34, FBXO34, CCDC6, BIRC2,
ACTL6A, BPGM, C17orf75, TAB3, HNRNPH3, WDR4, TMEM107, NDUFV2, H2AC6, DPH2, RAD9A, GMPPA, RPRD1A, KIAA0232, KLHL28, IRF1, SNORD2, COXFA4, SLC25A16, CCDC169, FRAT1, GPER1, LAP3, LOC729013, RNASEL,
THAP7-AS1, MIR3667HG, TCTN1, SASS6, COX7B, NDUFB10, IRAG1-AS1, FTO, AGA, CCDC137, LOC100507462, TMEM14B, CHIC2, CD2BP2, RPL7A, CYB5B, SYNGR4, LAMTOR2, PPCDC, VPS36, SPECC1L, PTCD2, CDCA8, ADAR, YTHDC1,
CSTF2T, RPS3, HMSD, NOP58, RPS20, DCTN6, IGHMBP2, RLF, LOC100505894, ICMT, EEA1, PRPF4, BCDIN3D, LOC728024, SDHAF1, MOB1A, ULBP3, WDR33, CIRBP-AS1, TMEM170A, PSMG3-AS1, TATDN1, CEBPZ, PPP2R5E, NDUFB9,
VPS37A, RPL9, NDUFA10, ZNF582, KIAA0753, RBM15B, NDUFB6, HEATR1, POLR3G, COASY, DYNLL1, MOV10, DCP1A, BTBD9, HSPB1, GDI2, ATE1, ECD, ESPL1, ALDH3A2, LRRC40, CENPU, MRPL33, OTUD7B, TMUB2,
PPP1R42, TRAPPC3, R3HCC1L, REPS1, PIGS, CLEC16A, ZNF653, E2F8, ZNF74, LOC100129518, KLHL8, PPOX, MED10, WIPI2, ZNF302, USP3, LOC100132273, DECR1, CCDC57, ZNF121, CIAO1, TUBB4B, ABCB8, MAD2L1BP, AP3M1,
PCNX4, TTC17, RAB5A, AP4M1, GNAS-AS1, PMF1, UQCC1, CYTH4, SNAPIN, TMEM183A, WASHC2EP, SLC35H1, BNIP3L, DYNLT2, CDCA7, PRDX4, LINC00526, XPO7, PIBF1, HS1BP3, NOC4L, NEIL3, PARP10, TRAP1, RRAGA,
NUFIP2, BUD13, TAF13, LOC100506714, DGUOK, BRMS1, ARF3, ABCA7, MIPEP, IFT20, TMEM101, PRMT7, H2AJ, ITPKC, DEPDC1B, GLOD4, NKIRAS1, FLJ30679, BACC1, PPP6C, IRF7, GEM, ZCCHC4, ADNP2, IFT56,
PPAT, DOP1A, GCSAM, CFAP53, VPS28, SPC24, TUBA4B, SMARCAL1, ARMC8, LOC402160, LOC389791, ABHD8, ASNSD1, EEF1E1-BLOC1S5, CNBD1, RAB39B, EIF4G2, NGDN, ATP5ME, MKKS, PTPDC1, SEC24C, PEBP1, ANP32E, DOLK,
SEC11A, RBM41, RPIA, IFT57, CCNG2, UBE3A, EIF2AK2, ARMC10, PSMD9, RFC1, HIRIP3, AHI1-DT, PLOD1, DEPDC5, AK2, AMD1, PBX4, ZMPSTE24, ANKRD12, ABHD17B, CFAP68, STKLD1, CCDC88A, RELCH, SKIC8,
ETV3, RBM12B, CERCAM, MCMDC2, EXD2, TMEM147, SHKBP1, RUVBL1, FAU, RNPC3, LOC340544, DCLRE1B, ZNF211, DORIP1, C12orf43, HAUS5, AMN1, CFAP263, LOC100128164, CTU2, TNFAIP1, METTL14, ZNF513, YIF1A, MRPL49,
C1orf35, RECQL, ADPGK, MIR1539, COPS7B, PPP1CC, WDHD1, VMP1, GNPTG, MED9, ZNF138, CAB39L, IQCH, ZNF225, BRWD1, SLC38A6, PMS2, C20orf96, NUDT17, SNHG12, FBXL9P, GCLM, NSMAF, XPNPEP3, CLASP2,
MIR3939, SAP30L-AS1, FAF1, GGCT, ZNF639, RPS8, UBE2V1, NOTCH2NLA, BRK1, ZNF575, DDHD2, KIF23, OSBPL8, CGRRF1, PDS5B, LAMP1, TNFSF9, HNRNPH1, TIFA, ZNF790, RPA2, ZNF175, LMCD1, RPP38, UTP23,
FASTKD4, ZNF174, PRCC, POU4F1, PARP2, RBM12, HSPA4, SMIM11, MIEF2, RNF138, FUT4, XRN1, METTL23, JPX, SCAMP3, MYL12B, ORC2, SSR1, CNDP2, PRC1, TAF4B, CD79A, OXNAD1, MTHFD1, CWC27,
ANKRD39, M6PR, CIT, ODR4, CHCHD1, USP15, UBB, NRAS, ZNF784, POM121L2, RTN3, DSTYK, VCP, H4C3, IRF2BPL, SCNM1, CNNM2, HMGCS1, ZNF502, NT5DC1, CSGALNACT2, BTBD10, TXNDC17, GOLGA5, RNASEK-C17orf49,
SF3B5, HERC6, ADPRS, GTPBP3, MIR4741, NEDD9, ST3GAL5, ZBED11, CCDC138, SEPTIN11, LRIF1, ANGEL1, RPS16, FKBPL, MORN1, EXOSC7, ZBTB11, NFXL1, YJU2, ATF2, CPEB3, ABT1, SIVA1, LDAH, NACA,
KLHDC9, HINT2, MRPL2, EPHB1, DRAP1, ACAD8, LMNB1, LOC645431, DCTN1, CAMLG, RPL36, COMTD1, NDUFA7, HDAC1, MCM5, IPPK, SNORA61, PPP1R15A, CNOT7, EPM2A, DEF6, LUC7L3, PRDM10, RBM48, FSD1L,
ZNF394, BTG1, PARPBP, PNKD, BET1, GGH, ATXN1L, TLCD1, MTCH1, LOC100507266, OXLD1, GOLGB1, ENY2, FBXO5, ZNF669, ACBD3, CLDND2, KIF2C, FBXO38, RPS13, COMMD6, DCAF8, MAP4, GALNT18, STXBP3,
SCAMP5, GID8, DPH1, REXO1, TGS1, ZNF33B, HSP90AB1, ZNF75A, RPS2, SKP2, SLC12A2-DT, ERRFI1, EIF2D, RAD51C, RPL34, OSGEP, NPRL3, TMSB4X, SLC71A1, C18orf32, ZNF562, LOC100499227, EEF1E1, NCAPH2, MED8,
PAIP2, EIF3H, TTC41P, DNAJB5, GNAI3, AKR1A1, CREBZF, TCERG1, ZNF589, FAM8A1, SLC66A2, SMC5, NDUFAF1, HSPE1, ANXA4, ECH1, GORASP1, SCAF11, HASPIN, FBXO4, H3-3B, UPF3B, SF3B2, YTHDF3, HNRNPR,
AGL, CASP6, NFU1, BLVRB, EIF3L, MCU, KAT2B, COPS5, SLC7A11, SMNDC1, EFCAB14, CCDC47, THAP1, ERO1B, MISO1, TSPAN12, JRK, ZMAT1, ALKBH2, DNAJB9, EXOSC3, ZNF346, LINC01547, LLPH, EPCIP-AS1,
SKIL, AAK1, MAEA, STAM, B2M, CTDSP2, PSMD7, SNX3, GPATCH3, SLC8B1, LIPH, ZC3H6, NEDD1, ACAP2, DIDO1, RSL1D1, GCLC, NDST2, IKZF3, RACGAP1, POFUT4, SS18L1, IQGAP3, NLRX1, ALDOA,
DUT, YY1, SMARCD2, SZT2, CCDC86, FGF9, ARFIP2, PER2, CES2, ZFYVE27, RTF2, KATNBL1, RBM14-RBM4, GCN1, PIK3R1, FIZ1, ZCCHC9, GPRC5A, VAMP4, BCHE, LOC386758, COPB2, NSDHL, NUCB2, TIPIN,
TRAPPC4, ZNF593, LOC100507246, BRIX1, IQCC, BFAR, G6PC3, PPIL4, RWDD3, REL-DT, DDX46, LRSAM1, YTHDC2, WDR53, RNF141, PKM, ADHFE1, PLEKHG2, PTPN4, RBBP8, ZDHHC6, PMF1-BGLAP, ATG4B, UBL3, TMEM179B,
CCDC174, PLK4, PPP1R12B, PJVK, BSCL2, MEAK7, TMEM168, CFAP298, EXOSC6, ZNF397, RIPK2, MIR4470, AOPEP, NOM1, DTWD1, ZNF564, PDCD6IP, AFG2B, HELLS, GOT2, ARL8B, ZNF292, SMG5, HMGB3, ORMDL3,
ZNF786, GFM2, RPL26L1, SMARCC1, ZNF408, ELMOD2, CNOT2, CZIB, DNAAF11, DCTN2, ZNF551, S100PBP, CCAR2, NIPA1, DHDDS, RPL12, CACUL1, ZBTB17, SUOX, ASCC3, SELENOH, FGFR1OP2, UTP6, LOC100507501, KBTBD4,
PPM1D, BBS5, KBTBD7, PMPCB, TPK1, ZWILCH, HNRNPA1L2, CHAC2, CDC123, ZNF382, RNF10, TNPO1, ATG9A, THADA, RIBC2, MAPK14, RPS15, SRSF1, GHDC, NAPEPLD, SCRN2, PLS1, ANKRD13C-DT, MRPL52, SNHG11,
ANKMY1, PDS5A, RPL35, ALG2, SRPRA, LOC284023, TAGLN2, RSRP1, MYEF2, ZNF829, MCCC2, ZNF862, TTC14, JUP, C19orf44, NOC3L, WDR90, NSD1, RPS21, STK16, LINC00235, SNHG3, DDX59, FAAP24, DSCR9,
DNAJC25, MBTPS2, FBXW11, ZCCHC3, DHODH, SLC25A11, NUP43, IMPDH2, ZNF571, SAAL1, PPP1R15B, TMEM277P, ZNF182, ANKRD44, WDR19, TAF1D, NDC80, PCBP2, LNX1, PABIR1, SNORD48, SCARNA2, POGLUT2, MRM2, IMMT,
PYCR2, TOR2A, FAM149B1, TUFM, IL6ST, FANCG, GSS, ZC3H3, COPS7A, EFL1, TK1, DPH3, SLC25A6, ENO4, TMEM42, MIR3175, RPS6, MIR212, FMC1, NOL9, ACADSB, MLF2, EMC3, MFN1, EP400,
IFRD2, TBC1D22A, LOC148413, SNORD104, DCAF10, TOMM70, TMEM138, UQCRQ, NRDC, DICER1-AS1, METAP2, KDM5A, CDCA7L, MRPS24, PSMD5, GSDME, OSBP, C15orf40, PURG, ACOT7, NMB, SEC23B, SDHAP3, TUBA1C, GBF1,
RPL17, PIGG, ACOX3, BMS1P4, ZNF799, GALE, SLC25A5-AS1, TROAP, LAMTOR5, RPL17-C18orf32, DNAJC9-AS1, GPKOW, CCDC32, MRPS17, RNF111, HAT1, HAUS8, ABHD13, UBQLN1, TBL3, TAPBPL, LOC100506844, SNX14, MRPL50, RFT1,
ANAPC2, DENND5B, ISOC2, PPIB, MAT2A, HSPE1-MOB4, STK17B, DNAJC25-GNG10, CYLD, DNAJC30, APTX, STAT5A, MICOS10, TRMT10C, ORAI3, FERRY3, NCOR1, GET1, CCDC169-SOHLH2, STK11IP, ALKBH4, AHI1, PCM1, PARK7, ARFGAP1,
RPL10, POLB, TSN, TIGD7, ME2, CSTF2, RRBP1, TSEN34, LSG1, ARHGAP31, RUFY2, ADO, CUTA, SLC35G1, NCF4, GINS4, NUFIP1, SMC1B, TIMM29, SLC39A3, RPL19, TRIM25, PLD2, NDUFAF7, PCNT,
ADAM10, TRIAP1, CKLF-CMTM1, TXNL1, FBXO33, COX16, SPATA33, SYAP1, ZNG1E, ZSCAN22, SIKE1, MIR4651, GNB2, RGS9BP, ZNF583, GPR108, TMX1, ATG10, SPHK2, TMEM41A, FARSA, MMACHC, ITPR1, CRKL, DMAC2,
NCDN, EIF1AD, DMXL2, NCK1, RFX2, EEF1A1, RHAG, NFKBIA, MRPL12, C3orf62, ZNF614, PAF1, CCDC171, HIGD2B, DGAT2, MAPK1IP1L, GTPBP10, MRPL20, SNHG9, ZNF398, LOC401980, SVIP, FADD, NEMP1, APPBP2,
POP1, ETFA, METTL4, MTRES1, HIPK1, CIMAP1C, NR1H2, CDC27, WDR44, EDRF1, IKBKB, SERPINI1, VPS51, SLC35A4, GRPEL1, NKG7, VPS37B, DCUN1D5, ZBTB18, NMT1, DDIAS, METTL2B, PRKAB1, GALNT6, PHF21A,
CSTB, CXXC4, PHIP, ATIC, HMGN5, LOC731275, ANXA7, SOCS4, TYW1, MIR4273, PHB2, CIAO3, ZC3H10, TMEM59, HNRNPU, TMEM183BP, SPATA7, SMCHD1, WRNIP1, PEX12, NFYB, TMX4, FOXRED1, TTC4, ZNF341,
HMCES, ZNF767P, AMDHD2, B4GALNT1, MED1, CCDC191, BBS1, ELL2, UBE2W, RNF11, RCC1, LOC729156, MRPL17, PCYT1A, ZNF426, FAF2, SDSL, DLGAP5, STK38L, SNAI3-AS1, NFATC2IP, ZFX, NCKAP1L, NT5DC3, ZNF184,
MRPL44, LSM14A, ZNF461, MAK16, SPAG16, VPS72, POR, CYB5R5, CCNG1, MSH2, MAGOHB, POLR1C, OXTR, CCNK, ELP3, AGPAT5, CCDC163, SLC25A3, MRPS16, RPL37, FKBP3, TYW1B, LRRC58, CFDP1, EFCAB12,
CEP97, BCCIP, SRRD, PHF13, PSMC3, SNX17, GPATCH4, SLC31A2, TP53BP1, NDOR1, TIMM17B, FLJ40852, SEC22B, TRMT61B, REL, SRSF6, CRELD1, OTUD4, ZBED8L, PXMP4, ORMDL1, SLC17A5, COA1, MTMR8, MRPS7,
C9orf72, KAT5, CCDC102A, MARCHF8, LOC728558, VTI1B, NRM, NPLOC4, MBLAC2, PTAR1, ATAD2, NUP85, HYOU1, MAP4K5, SLC46A3, MRPS31, CDC37, LSM3, GABPB2, SRP19, BBS4, LINC00426, THSD1P1, EVA1B, IRF9,
FAHD2A, LINC00467, RBM4B, GATC, GTF3C1, CDC26, RERG, CYP2R1, PTGR2, ALDH1B1, ECI1, LINC02909, UBE2V2, ZSWIM3, ZZZ3, UGGT2, LYSMD1, MIMS1, ERH, ZNF529, COQ9, DYNC2I1, KDM1B, PMVK, PMS2P3,
NANS, SLC35A2, TUBGCP5, MAP2K2, BRF2, BUB1B, CDC37L1, CXCR4, C1orf50, EID2B, ZNF878, IL6R, JMJD1C, UBOX5, IL2RG, MOB3A, VPS13D, PKIG, CMC1, RAD51D, DPH6, MRPL53, KAT6A, ESCO2, SLX4IP,
MED18, NDUFS3, ADAT1, AASDH, BBS9, SSNA1, ZNF3, WRAP73, CCR10, CIAO2A, NDUFA13, RNASEK, DDX11, CCT8, BIVM, RPS7, RARS2, GAS5, FHIP1B, ZNF543, NSA2, SEC31A, LOC100134868, TRIM37, DTWD2,
LOC253039, TREX1, PARP14, ZMYM5, ZMYM2, LARS1, HSF2BP, ANKRD42, ZNF507, RARS1, CDKN2C, SLTM, ANAPC15, CCNJ, RC3H2, LOC81691, INTS12, FSCN1, CDK2AP2, RCBTB1, COPS3, MRPL55, FAM110A, LYRM2, UBE4A,
TACO1, APEX1, GCC2, ISY1, C1D, NUP214, ZNF584, LOC100630918, SLC35B4, ALG13, HADHA, KCTD9, G6PD, BUB3, CUL4A, SRGAP3, NANP, ZNF141, TMEM237, GPATCH1, ATF4, DCAF11, CTNNA3, SLC25A32, TMEM214,
MCM8, CARNMT1, SFPQ, GPAM, CAPN5, MAPK6, LINC-PINT, SLC9B1, HEXA-AS1, ZDHHC4, POGZ, EIF3M, LRIG2, SMUG1, PRDX2, PLEKHA8, FKBP14, FDPS, TMEM161B, SRSF7, CEP76, RBM18, WASHC4, DNAJC27, SMPD1,
C11orf24, LRCH3, OS9, DCPS, RAD18, LOC100129917, PMPCA, DNTTIP2, LOC100499177, BCL6, TPT1, GOSR1, RALY, AAGAB, RRM1, CD2AP, BUD23, FKBP7, CRTC2, AFG1L, SMARCB1, PTBP2, ARRDC1-AS1, ENO1-AS1, EXOSC5,
MTMR2, TTC1, RPL36AL, RPL18A, LOC100288069, UBE2Z, FAM220A, NCAPG2, LOC100130950, SNHG7, NSMCE2, GPR180, WDR91, SRRM2, ALDH4A1, RFC3, RPUSD2, CENPC, DVL2, SLAIN1, GPALPP1, CLDND1, MUL1, GTF2I, CIAO2B,
OSBPL11, NAT10, SCAND2P, SPA17, DMAP1, LTV1, CCDC13, TRIP4, EHD1, NUDT1, HIBADH, PURA, PITRM1, XRCC6, AP3B1, MRPL19, SLC25A46, HPS4, H2AX, YTHDF2, DRG1, TBC1D7, TSR3, ALG11, LMLN,
HPD, ZBED5, NAA40, C1RL, BTF3L4, EIF5, CHD8, ZNHIT2, SPAG8, LEF1, FKBP2, LOC441242, SPC25, NOA1, RUBCN, ACAD9, BAK1, KCTD21, MIR17HG, GTF2H1, ARL4D, HNRNPAB, CEP135, KDM1A, STARD3NL,
PSMA3-AS1, EIF3D, PARP9, ATAD3B, SEMA6A, MICOS10-NBL1, NMD3, RCBTB2, EFHC1, ZNF8, NPHP4, WSB1, TMEM222, ALCAM, PPWD1, SEC63, ITGAL, PLIN2, KIF3A, INPP5K, ARSK, TOR1B, DNMT3A, PUM1, E4F1,
TAF7, TPCN1, NUP205, IMP3, TRA2A, ZNF35, ESYT2, ELOVL5, RNF7, MTCH2, PDXDC1, LOC100507217, STEEP1, ESD, SLC35B2, TRAFD1, TAF1B, CD244, NCOA3, HNRNPM, MLF1, TMED9, DLST, FARS2, UBAC2,
ATP5IF1, CHD9, RPL23A, SPTLC2, NEK2, CSPP1, LATS1, UBE2S, ZNF79, NEURL2, PPP1R2, MYSM1, CFAP410, TSC22D4, LOC100506660, CALM2, RPL14, IARS1, CDC42, NUDT2, RABL3, HACL1, TIMM10B, ABHD11, DNM1L,
ZNF671, KANSL2, ZFP14, RAB5C, BDP1, TMEM209, DBR1, ISY1-RAB43, N4BP3, CDCA5, RBM45, CCDC43, RABGGTB, RSL24D1, ZW10, SLC38A10, ALG10B, GSTCD, TMEM167B, RANBP2, WDR27, KLHL20, CLPB, ZNF576, ERMN,
RPP38-DT, SH3GLB1, HADHB, TMEM17, ORC3, HEMK1, NLRP1, N4BP2, AGBL3, SNRNP70, LOC284648, RBM42, SREK1, NCBP1, POLR2H, JRKL, RPL10A, WASHC5, LIPT1, MECR, RPN1, UBA2, YIPF5, CDKN3, OGA,
CCDC141, CCT6A, MND1, TTC21A, CFAP36, IFT38, PIK3C3, LOC100507373, STK11, PCDHGA10, TFCP2, WASL, KIAA1143, IREB2, RPLP1, MED4, NRBF2, CALM1, AP1AR, LOC285084, THAP2, TUT7, EXO5, TPP2, BYSL,
UNC45A, PCID2, RPS9, SEPTIN2, MTX1, CSNK2A1, FOXJ2, CDON, UCHL5, PAICS, SEC62, AP2B1, CDC5L, CLK4, NSUN3, METTL27, LOC645513, CCNC, CDKN1B, ZNF611, CPSF1, AFTPH, ZNF287, COX8A, CYB561D1,
PKD2L2, LOC388796, ZNF552, C1orf74, MIR4453HG, NLE1, PTRHD1, ATP6V1D, LEMD3, OSTC, BAP1, NUP54, LOC100131234, TJAP1, STXBP4, FAM131A, PICALM, DSTN, MRPL46, DIAPH3, SRSF4, CHMP1B, TMEM41B, PRRG4, PEMT,
ZNF569, ZNF527, CHMP1A, PUF60, GARRE1, SPG11, GRB2, ZNF169, ZBTB5, U2AF2, CFAP61, MRM3, MON1A, NUDT16, DNAJC19, PFDN4, TRUB1, UBE2H, TMEM267, PSPH, TXLNA, ARG2, TKFC, RPL41, LOC149086,
IDI1, MTIF2, SERP1, PIH1D1, TFAP4, MRPS25, INTS13, PTGES2, THAP5, UQCC5, TMSB10, CCNB1, ZNF559-ZNF177, SLC30A5, ERI3, KIN, KDM3B, SLC7A6OS, MPLKIP, ZNF266, MINK1, RRP1, SLC25A4, STRIP1, NSRP1,
CAPN7, SNX32, ATP5F1C, RINT1, GAPDH, AURKAIP1, NDUFB1, RPL24, FRG1, OPA3, TMEM68, LOC100131067, ZNF286A, HCFC1R1, EIF4H, NCBP2, RAD1, MBD4, NFAT5, GTSE1-DT, TTLL3, MRPS12, ARPC1B, RND1, TGDS,
ZCCHC7, OFD1, IFT122, THRAP3, B3GAT3, TMEM79, RAB39A, DANCR, TATDN3, SCAMP1, ANG, ASPM, CWC22, UTP11, ANO8, PIGC, ANLN, TBC1D14, SLC35E3, SLC39A9, SMARCAD1, ZNG1C, RNF166, TTI1, PHAX,
ZDHHC5, NCBP3, USP33, HEXA, WDR59, VRK1, CDK12, CNTROB, ERI2, VIPAS39, MRE11, NPM1, SLC5A6, CALCOCO2, NDC1, SCFD2, WDR54, RAB8A, PDE8A, LOC145663, XRCC3, HERC1, PSMB3, MTHFSD, KLF10,
LOC100268168, HERPUD2, CAB39, C19orf48P, TSLIG2, C2CD5, DDX39A, BAG5, WFDC3, OASL, ZNF791, PCMTD1, RGS5, MIR4757, PON2, ENOPH1, ZNF416, ISL2, LOC338739, XAB2, YARS2, MIS12, KDM3A, SNX15, VPS4B,
KLC1, LIG4, YJU2B, H2AC25, DNAI3, FBXO24, SNRNP40, SUCO, NSL1, ANKFY1, U2AF1, MALAT1, KIAA1191, CHUK, MGME1, CPNE1, ZNF547, ZNF93, GBA1LP, ZNF490, ELOC, PGBD4, CIAPIN1, TMPO, PDCD10,
POLR1D, MRM1, SP110, INTS14, TP53INP2, SNRPD3, XPA, SLC15A4, ZNF317, VPS13B, PRH1-PRR4, CDCA2, STIL, SMG9, TET2, HELQ, EIF2B4, ZNF23, FAN1, PLRG1, INKA2, TSC1, TVP23B, CIP2A, RSBN1,
CD55, SOX4, SNRPG, SEPTIN7P2, LOC644656, EOMES, APEH, ZMAT5, RBM8A, MIR564, RBM26-AS1, YIPF2, RFC5, DCTN4, AKR7A2, DYNLRB1, POLR1F, PPM1K, ABHD2, DARS2, HLA-DQA1, LOH12CR2, AQR, KPNB1, ISCU,
SAR1B, GORASP2, NT5C3A, SENP2, USP2, CARS1, NOP53, TRAPPC11, KDM5B, ZNF425, BBS7, USP30, SGSM3, UNK, LOC100133957, ATP5MJ, REEP5, DHX37, KIF15, CCDC134, DDB1, MIR1322, TUBGCP4, TRAPPC12, CRBN

Set: BRCA1 GM12878 hg19
